Ailuropoda melanoleuca: curated Gene Ontology annotations (part 1 of 4)
Source: UniProt-GOA
Evidence codes: ISS sequence or structural similarity

BAX complex (cellular component, GO:0097144)
- BAX (Apoptosis regulator BAX): part of, ISS

Bcl-2 family protein complex (cellular component, GO:0097136)
- BAX: part of, ISS

Cul3-RING ubiquitin ligase complex (cellular component, GO:0031463)
- KLHL22 (Kelch-like protein 22): part of, ISS

Golgi apparatus (cellular component, GO:0005794)
- PRNP (Major prion protein): located in, ISS
- ARL1 (ADP-ribosylation factor-like protein 1): located in, ISS

Golgi membrane (cellular component, GO:0000139)
- UBIAD1 (UbiA prenyltransferase domain-containing protein 1): located in, ISS

T-tubule (cellular component, GO:0030315)
- CAPN3 (Calpain-3): located in, ISS

Z disc (cellular component, GO:0030018)
- CAPN3: located in, ISS
- NEBL (SH3 domain-containing protein): located in, ISS

acrosomal membrane (cellular component, GO:0002080)
- TEKT3 (Tektin): located in, ISS

actin filament (cellular component, GO:0005884)
- AIF1 (Allograft inflammatory factor 1): colocalizes with, ISS

activin A complex (cellular component, GO:0043509)
- INHBA (Inhibin beta A chain): part of, ISS

adherens junction (cellular component, GO:0005912)
- AHI1 (Jouberin): located in, ISS
- PTPRM (protein-tyrosine-phosphatase): located in, ISS

alphav-beta3 integrin-IGF-1-IGF1R complex (cellular component, GO:0035867)
- IGF1 (Insulin-like growth factor 1): part of, ISS

alveolar lamellar body (cellular component, GO:0097208)
- NAPSA (Napsin-A): located in, ISS
- CTSH (Pro-cathepsin H): located in, ISS

apical plasma membrane (cellular component, GO:0016324)
- ATP6V1B1 (Vacuolar proton pump subunit B): located in, ISS
- CD34 (CD34 molecule): located in, ISS
- PTPRO (Protein tyrosine phosphatase receptor type O): located in, ISS
- HYAL2 (Hyaluronidase): located in, ISS

basal plasma membrane (cellular component, GO:0009925)
- CD34: located in, ISS
- TACSTD2 (Tumor-associated calcium signal transducer 2): located in, ISS

basolateral plasma membrane (cellular component, GO:0016323)
- ATP6V1B1: located in, ISS
- SLC22A6 (Major facilitator superfamily (MFS) profile domain-containing protein): located in, ISS
- MLC1 (Modulator of VRAC current 1): located in, ISS

bicellular tight junction (cellular component, GO:0005923)
- MAGI2 (Membrane-associated guanylate kinase, WW and PDZ domain-containing protein 2): located in, ISS
- AOC1 (Amine oxidase): located in, ISS

blood microparticle (cellular component, GO:0072562)
- TGFB1 (Transforming growth factor beta): located in, ISS

brush border (cellular component, GO:0005903)
- MYO1B (Unconventional myosin-Ib): located in, ISS

calcineurin complex (cellular component, GO:0005955)
- PPP3CB (Serine/threonine-protein phosphatase): part of, ISS

caveola (cellular component, GO:0005901)
- MLC1: located in, ISS

cell body (cellular component, GO:0044297)
- ACTG2 (Actin gamma 2, smooth muscle): located in, ISS (part of mesenchymal stem cell)
- ACTC1 (Actin alpha cardiac muscle 1): located in, ISS (part of mesenchymal stem cell)
- ACTA2 (Actin alpha 2, smooth muscle): located in, ISS (part of mesenchymal stem cell)
- DPYSL3 (Amidohydrolase-related domain-containing protein): located in, ISS

cell junction (cellular component, GO:0030054)
- TBC1D2 (TBC1 domain family member 2A): located in, ISS

cell periphery (cellular component, GO:0071944)
- MYO1B: located in, ISS

cell surface (cellular component, GO:0009986)
- HPN (Serine protease hepsin): located in, ISS
- SULF1 (Extracellular sulfatase): located in, ISS
- RAMP2 (Receptor activity-modifying protein 2): located in, ISS
- TGFB1: located in, ISS

cell-cell contact zone (cellular component, GO:0044291)
- FLCN (Folliculin): colocalizes with, ISS

cell-cell junction (cellular component, GO:0005911)
- HPN: located in, ISS (part of spiral ganglion neuron)
- AHI1: located in, ISS

centriole (cellular component, GO:0005814)
- AHI1: located in, ISS

centrosome (cellular component, GO:0005813)
- RITA1 (RBPJ-interacting and tubulin-associated protein 1): located in, ISS
- KLHL22: located in, ISS
- AHI1: located in, ISS
- DCLRE1B (5' exonuclease Apollo): located in, ISS
- MASTL (Serine/threonine-protein kinase greatwall): located in, ISS
- ZFYVE26 (Zinc finger FYVE domain-containing protein 26): located in, ISS

chromatin (cellular component, GO:0000785)
- HMGB2 (High mobility group protein B2): located in, ISS

chromatoid body (cellular component, GO:0033391)
- TDRD5 (Tudor domain-containing protein 5): located in, ISS

chromosome (cellular component, GO:0005694)
- RAD21L1 (Double-strand-break repair protein rad21-like protein 1): located in, ISS

chromosome, telomeric region (cellular component, GO:0000781)
- STN1 (CST complex subunit STN1): located in, ISS
- DCLRE1B: located in, ISS
- ZSCAN4 (Zinc finger and SCAN domain-containing protein 4): located in, ISS

ciliary basal body (cellular component, GO:0036064)
- AHI1: located in, ISS

cilium (cellular component, GO:0005929)
- AHI1: located in, ISS

clathrin-coated vesicle (cellular component, GO:0030136)
- MLC1: NOT located in, ISS

cleavage furrow (cellular component, GO:0032154)
- MASTL: located in, ISS

cyclin-dependent protein kinase holoenzyme complex (cellular component, GO:0000307)
- CCND1 (Cyclin D1): part of, ISS

cytoplasm (cellular component, GO:0005737)
- GAS2L2 (Growth arrest specific 2 like 2): located in, ISS
- LOC100469295 (C-C motif chemokine): located in, ISS
- AIF1: located in, ISS
- RFWD3 (E3 ubiquitin-protein ligase RFWD3): located in, ISS
- WEE2 (Wee1-like protein kinase 2): located in, ISS
- RPL26 (Large ribosomal subunit protein uL24): located in, ISS
- TRIM2 (Tripartite motif-containing protein 2): located in, ISS
- RITA1: located in, ISS
- KLHL22: located in, ISS
- RNF182 (E3 ubiquitin-protein ligase RNF182): located in, ISS
- EIF4G1 (Eukaryotic translation initiation factor 4 gamma 1): located in, ISS
- ACTG2: located in, ISS (part of mesenchymal stem cell)
- HPN: located in, ISS
- USP44 (Ubiquitin carboxyl-terminal hydrolase 44): located in, ISS
- SPOCK1 (Testican-1): located in, ISS
- ACTC1: located in, ISS (part of mesenchymal stem cell)
- ARL1: located in, ISS
- HMGB2: located in, ISS
- FNIP2 (UDENN FNIP1/2-type domain-containing protein): located in, ISS
- MTMR1 (phosphatidylinositol-3,5-bisphosphate 3-phosphatase): located in, ISS
- WNT11 (Protein Wnt): located in, ISS
- HPGD (15-hydroxyprostaglandin dehydrogenase [NAD(+)]): located in, ISS
- CD34: located in, ISS
- TFE3 (BHLH domain-containing protein): located in, ISS
- CAPN3: located in, ISS
- ACTA2: located in, ISS (part of mesenchymal stem cell)
- ARHGEF15 (DH domain-containing protein): located in, ISS
- GAS6 (Growth arrest-specific protein 6): located in, ISS
- RAMP2: located in, ISS
- EIF2S1 (Eukaryotic translation initiation factor 2 subunit 1): located in, ISS
- FLCN: located in, ISS
- FIGNL1 (Fidgetin-like protein 1): located in, ISS
- GAS2L1 (Growth arrest specific 2 like 1): located in, ISS
- MAGI2: located in, ISS
- MLC1: located in, ISS
- EPHA4 (receptor protein-tyrosine kinase): located in, ISS
- CLEC3B (C-type lectin domain-containing protein): located in, ISS
- HTR2B (5-hydroxytryptamine receptor 2B): located in, ISS
- MYO1B: located in, ISS
- EIF4E (Eukaryotic translation initiation factor 4E): located in, ISS
- CHI3L1 (Chitinase-3-like protein 1): located in, ISS
- BRAT1 (Integrator complex assembly factor BRAT1): located in, ISS; is active in, ISS
- FNIP1 (UDENN FNIP1/2-type domain-containing protein): located in, ISS
- TGFB1: located in, ISS

cytoplasmic vesicle (cellular component, GO:0031410)
- MLC1: located in, ISS
- TBC1D2: located in, ISS
- HYAL2: located in, ISS

cytoskeleton (cellular component, GO:0005856)
- ACTG1 (Actin gamma 1): located in, ISS

cytosol (cellular component, GO:0005829)
- LOC100469295: located in, ISS
- AIF1: located in, ISS
- ATP6V1B1: located in, ISS
- KLHL22: located in, ISS
- CTSH: located in, ISS
- RNF146 (E3 ubiquitin-protein ligase RNF146): located in, ISS
- BAX: located in, ISS
- AGBL5 (Cytosolic carboxypeptidase-like protein 5): located in, ISS
- CAPN3: located in, ISS
- DPYSL3: located in, ISS
- DNM1L (dynamin GTPase): located in, ISS
- HYAL2: located in, ISS

cytosolic ribosome (cellular component, GO:0022626)
- APOD (Apolipoprotein D): located in, ISS

dendrite (cellular component, GO:0030425)
- APOD: located in, ISS
- ARHGEF15: located in, ISS

dendritic spine (cellular component, GO:0043197)
- PTPRO: located in, ISS

dense body (cellular component, GO:0097433)
- ACTG1: located in, ISS

early endosome (cellular component, GO:0005769)
- MLC1: located in, ISS

endocytic vesicle (cellular component, GO:0030139)
- HYAL2: located in, ISS

endoplasmic reticulum (cellular component, GO:0005783)
- SULF1: located in, ISS
- ORMDL3 (ORM1-like protein 3): located in, ISS
- SRD5A3 (Polyprenal reductase): located in, ISS
- MLC1: located in, ISS
- CDS1 (Phosphatidate cytidylyltransferase): located in, ISS
- CHI3L1: located in, ISS
- ENTPD5 (Ectonucleoside triphosphate diphosphohydrolase 5): located in, ISS; part of, ISS
- UBIAD1: located in, ISS

endoplasmic reticulum exit site (cellular component, GO:0070971)
- MPPE1 (Metallophosphoesterase 1): located in, ISS

endoplasmic reticulum membrane (cellular component, GO:0005789)
- HPN: located in, ISS
- CANX (Calnexin): located in, ISS
- BAX: located in, ISS
- ORMDL3: located in, ISS
- SRD5A3: located in, ISS
- FREY1 (Protein Frey): located in, ISS
- CDS1: located in, ISS
- UBIAD1: located in, ISS

endoplasmic reticulum-Golgi intermediate compartment membrane (cellular component, GO:0033116)
- MPPE1: located in, ISS

endosome (cellular component, GO:0005768)
- MLC1: located in, ISS

exocytic vesicle (cellular component, GO:0070382)
- IGF1: located in, ISS
- DPYSL3: colocalizes with, ISS

external side of plasma membrane (cellular component, GO:0009897)
- CD34: located in, ISS

extracellular matrix (cellular component, GO:0031012)
- TGFB3 (Transforming growth factor beta-3 proprotein): located in, ISS
- TGFB2 (Transforming growth factor beta-2 proprotein): located in, ISS

extracellular region (cellular component, GO:0005576)
- LOC100469295: located in, ISS
- INHBA: located in, ISS
- IGF1: located in, ISS
- NAPSA: located in, ISS
- IFNG (Interferon gamma): located in, ISS
- SPOCK1: located in, ISS
- FSHB (Follitropin subunit beta): located in, ISS
- HMGB2: located in, ISS
- CTSH: located in, ISS
- APOD: located in, ISS
- BDNF (Neurotrophic factor BDNF precursor form): located in, ISS
- SULF1: located in, ISS
- CGA (Glycoprotein hormones alpha chain): located in, ISS
- ACP3 (acid phosphatase): located in, ISS (part of cerebrospinal fluid; part of blood serum; part of seminal fluid)
- TGFB2: located in, ISS
- GAS6: located in, ISS
- DPYSL3: located in, ISS
- CLEC3B: located in, ISS
- GHR (Growth hormone receptor): located in, ISS
- CHI3L1: located in, ISS
- ENTPD5: located in, ISS
- AOC1: located in, ISS
- EXOC3L2 (Creatine kinase M-type): located in, ISS
- TGFB1: located in, ISS

filamentous actin (cellular component, GO:0031941)
- DPYSL3: part of, ISS

filopodium (cellular component, GO:0030175)
- ACTG2: located in, ISS (part of mesenchymal stem cell)
- ACTC1: located in, ISS (part of mesenchymal stem cell)
- ACTA2: located in, ISS (part of mesenchymal stem cell)
- MYO1B: located in, ISS

focal adhesion (cellular component, GO:0005925)
- ACTG1: located in, ISS

follicle-stimulating hormone complex (cellular component, GO:0016914)
- FSHB: part of, ISS
- CGA: part of, ISS

glomerular endothelium fenestra (cellular component, GO:0036053)
- CD34: part of, ISS

granular component (cellular component, GO:0001652)
- CLEC3B: located in, ISS

growth cone (cellular component, GO:0030426)
- DPYSL3: located in, ISS

inhibin A complex (cellular component, GO:0043512)
- INHBA: part of, ISS

intercellular bridge (cellular component, GO:0045171)
- CD34: located in, ISS

lamellipodium (cellular component, GO:0030027)
- AIF1: located in, ISS
- ACTG2: located in, ISS (part of mesenchymal stem cell)
- ACTC1: located in, ISS (part of mesenchymal stem cell)
- ACTA2: located in, ISS (part of mesenchymal stem cell)
- DPYSL3: located in, ISS
- PTPRM: located in, ISS

lateral plasma membrane (cellular component, GO:0016328)
- ATP6V1B1: located in, ISS
- PTPRO: located in, ISS
- TACSTD2: located in, ISS

lysosomal membrane (cellular component, GO:0005765)
- RNF152 (E3 ubiquitin-protein ligase RNF152): located in, ISS

lysosome (cellular component, GO:0005764)
- KLHL22: located in, ISS; colocalizes with, ISS
- NAPSA: located in, ISS
- CTSH: located in, ISS
- CD34: located in, ISS
- MLC1: located in, ISS
- RNF152: located in, ISS
- HYAL2: located in, ISS

mRNA cleavage and polyadenylation specificity factor complex (cellular component, GO:0005847)
- TUT1 (Speckle targeted PIP5K1A-regulated poly(A) polymerase): part of, ISS

mediator complex (cellular component, GO:0016592)
- MED1 (Mediator of RNA polymerase II transcription subunit 1): part of, ISS

meiotic cohesin complex (cellular component, GO:0030893)
- RAD21L1: part of, ISS

membrane (cellular component, GO:0016020)
- RNF182: located in, ISS
- TGFBR1 (TGF-beta receptor type-1): located in, ISS
- GNA11 (Guanine nucleotide-binding protein subunit alpha): located in, ISS (part of retina; part of pineal body)
- RPE65 (Retinoid isomerohydrolase): located in, ISS
- MLC1: located in, ISS

membrane raft (cellular component, GO:0045121)
- PRNP: colocalizes with, ISS
- SULF1: located in, ISS
- MLC1: located in, ISS
- HYAL2: located in, ISS

microtubule (cellular component, GO:0005874)
- GAS2L2: colocalizes with, ISS
- GAS2L1: colocalizes with, ISS

microvillus (cellular component, GO:0005902)
- ATP6V1B1: located in, ISS
- HYAL2: located in, ISS

midbody (cellular component, GO:0030496)
- AGBL5: located in, ISS
- FLCN: colocalizes with, ISS
- ZFYVE26: located in, ISS

mitochondrial inner membrane (cellular component, GO:0005743)
- MT-ND2 (NADH-ubiquinone oxidoreductase chain 2): located in, ISS
- MICU1 (Calcium uptake protein 1, mitochondrial): located in, ISS
- MT-CYB (Cytochrome b): located in, ISS
- MT-CO2 (Cytochrome c oxidase subunit 2): located in, ISS
- UQCRQ (Cytochrome b-c1 complex subunit 8): located in, ISS

mitochondrial intermembrane space (cellular component, GO:0005758)
- MICU1: located in, ISS

mitochondrial large ribosomal subunit (cellular component, GO:0005762)
- MRPL58 (Large ribosomal subunit protein mL62): part of, ISS

mitochondrial matrix (cellular component, GO:0005759)
- ERAL1 (GTPase Era, mitochondrial): located in, ISS

mitochondrial membrane (cellular component, GO:0031966)
- MICU1: located in, ISS
- UBIAD1: located in, ISS

mitochondrial permeability transition pore complex (cellular component, GO:0005757)
- BAX: part of, ISS

mitochondrion (cellular component, GO:0005739)
- BAX: located in, ISS
- DNM1L: located in, ISS
- MRPL58: located in, ISS

mitotic spindle (cellular component, GO:0072686)
- KLHL22: located in, ISS
- AGBL5: located in, ISS

myofibril (cellular component, GO:0030016)
- CAPN3: located in, ISS

myosin filament (cellular component, GO:0032982)
- ACTG2: located in, ISS

neuromuscular junction (cellular component, GO:0031594)
- SPOCK1: located in, ISS

neuronal cell body (cellular component, GO:0043025)
- HPN: located in, ISS
- APOD: located in, ISS

node of Ranvier (cellular component, GO:0033268)
- SPOCK1: located in, ISS

non-motile cilium (cellular component, GO:0097730)
- AHI1: located in, ISS

nuclear cyclin-dependent protein kinase holoenzyme complex (cellular component, GO:0019908)
- CDK12 (Cyclin-dependent kinase 12): part of, ISS

nuclear membrane (cellular component, GO:0031965)
- HPN: colocalizes with, ISS

nuclear speck (cellular component, GO:0016607)
- CDK12: located in, ISS
- TUT1: located in, ISS

nucleolus (cellular component, GO:0005730)
- H1-8 (Histone H1.8): NOT located in, ISS
- MED1: located in, ISS
- TUT1: located in, ISS

nucleus (cellular component, GO:0005634)
- AIF1: located in, ISS
- RFWD3: located in, ISS
- WEE2: located in, ISS
- H1-8: located in, ISS
- CMTR1 (Cap-specific mRNA (nucleoside-2'-O-)-methyltransferase 1): located in, ISS
- RITA1: located in, ISS
- KLHL22: located in, ISS; colocalizes with, ISS
- PPARGC1A (Peroxisome proliferator-activated receptor gamma coactivator 1-alpha): located in, ISS
- PROX1 (Prospero domain-containing protein): located in, ISS
- STN1: located in, ISS
- USP44: located in, ISS
- MED1: located in, ISS
- FAN1 (Fanconi-associated nuclease 1): located in, ISS
- HMGB2: located in, ISS
- ACTR6 (Actin-related protein 6): located in, ISS
- RFX6 (DNA-binding protein RFX6): located in, ISS
- BAX: located in, ISS
- AGBL5: located in, ISS
- NRF1 (Nuclear respiratory factor 1 NLS/DNA-binding dimerisation domain-containing protein): located in, ISS
- TFE3: located in, ISS
- CAPN3: located in, ISS
- MASTL: located in, ISS
- SIX1 (Homeobox domain-containing protein): located in, ISS
- TFAP2B (Transcription factor AP-2 C-terminal domain-containing protein): located in, ISS
- FOXB1 (Fork-head domain-containing protein): located in, ISS
- FLCN: located in, ISS
- FIGNL1: located in, ISS
- RAD21L1: located in, ISS
- MAGI2: located in, ISS
- CCND1: located in, ISS
- NTMT1 (N-terminal Xaa-Pro-Lys N-methyltransferase 1): located in, ISS
- BRAT1: located in, ISS; is active in, ISS
- TGFB1: located in, ISS

oligosaccharyltransferase complex (cellular component, GO:0008250)
- DAD1 (Dolichyl-diphosphooligosaccharide--protein glycosyltransferase subunit DAD1): part of, ISS

organelle membrane (cellular component, GO:0031090)
- RNF152: located in, ISS

perinuclear region of cytoplasm (cellular component, GO:0048471)
- APOD: located in, ISS
- CD34: located in, ISS
- MAGI2: located in, ISS
- MLC1: located in, ISS
- PTPRM: located in, ISS
- EIF4E: located in, ISS
- HYAL2: located in, ISS

phagocytic cup (cellular component, GO:0001891)
- AIF1: located in, ISS

photoreceptor outer segment (cellular component, GO:0001750)
- GNA11: located in, ISS (part of retina)

pi-body (cellular component, GO:0071546)
- TDRD5: located in, ISS

plasma membrane (cellular component, GO:0005886)
- KCNK2 (Potassium channel domain-containing protein): located in, ISS
- PRKCA (Protein kinase C): located in, ISS
- PRNP: located in, ISS
- HPN: located in, ISS
- SLC52A3 (Solute carrier family 52, riboflavin transporter, member 3): located in, ISS
- SLC22A6: located in, ISS
- ACTG1: located in, ISS
- MTMR1: located in, ISS
- ACP3: located in, ISS (part of growth cone; part of spinal cord; part of sensory neuron of dorsal root ganglion; part of pain receptor cell)
- CD34: located in, ISS
- CAPN3: located in, ISS
- PTPRO: located in, ISS
- RAMP2: colocalizes with, ISS
- FLCN: located in, ISS
- PLA2R1 (Secretory phospholipase A2 receptor): located in, ISS
- IGF1R (Tyrosine-protein kinase receptor): located in, ISS
- MAGI2: located in, ISS
- MLC1: located in, ISS
- HTR2B: located in, ISS
- MYO1B: located in, ISS
- PLCG2 (1-phosphatidylinositol 4,5-bisphosphate phosphodiesterase gamma): located in, ISS
- GHR: located in, ISS
- AOC1: located in, ISS
- HYAL2: located in, ISS

polar microtubule (cellular component, GO:0005827)
- KLHL22: located in, ISS

pore complex (cellular component, GO:0046930)
- BAX: part of, ISS

postsynaptic density (cellular component, GO:0014069)
- MAGI2: located in, ISS

protein-containing complex (cellular component, GO:0032991)
- CRTAP (Cartilage-associated protein): part of, ISS
- CAPN3: part of, ISS
- PPIB (Peptidyl-prolyl cis-trans isomerase): part of, ISS

pseudopodium (cellular component, GO:0031143)
- F2RL1 (G-protein coupled receptors family 1 profile domain-containing protein): located in, ISS

recycling endosome (cellular component, GO:0055037)
- MLC1: located in, ISS

respiratory chain complex IV (cellular component, GO:0045277)
- MT-CO2: part of, ISS

ribonucleoprotein granule (cellular component, GO:0035770)
- TDRD7 (Tudor domain-containing protein 7): located in, ISS

ripoptosome (cellular component, GO:0097342)
- CASP8 (Caspase-8): part of, ISS
- FADD (FAS-associated death domain protein): part of, ISS

ruffle membrane (cellular component, GO:0032587)
- AIF1: colocalizes with, ISS

sarcoplasm (cellular component, GO:0016528)
- SPOCK1: located in, ISS
- MB (Myoglobin): located in, ISS

serine palmitoyltransferase complex (cellular component, GO:0017059)
- ORMDL3: part of, ISS

signaling receptor complex (cellular component, GO:0043235)
- RAMP2: part of, ISS

site of DNA damage (cellular component, GO:0090734)
- RFWD3: located in, ISS

slit diaphragm (cellular component, GO:0036057)
- MAGI2: located in, ISS

sperm flagellum (cellular component, GO:0036126)
- TEKT3: located in, ISS

stress fiber (cellular component, GO:0001725)
- GAS2L2: colocalizes with, ISS
- NEBL: located in, ISS
- GAS2L1: colocalizes with, ISS

striated muscle thin filament (cellular component, GO:0005865)
- TNNT2 (Troponin T, cardiac muscle): located in, ISS

synapse (cellular component, GO:0045202)
- MAGI2: located in, ISS

trans-Golgi network (cellular component, GO:0005802)
- ARL1: located in, ISS

transcription regulator complex (cellular component, GO:0005667)
- SIX1: part of, ISS

troponin complex (cellular component, GO:0005861)
- TNNT2: part of, ISS

uniplex complex (cellular component, GO:1990246)
- MICU1: part of, ISS

vacuolar proton-transporting V-type ATPase complex (cellular component, GO:0016471)
- ATP6V1B1: part of, ISS

vesicle membrane (cellular component, GO:0012506)
- ACP3: located in, ISS (part of growth cone; part of spinal cord; part of sensory neuron of dorsal root ganglion; part of pain receptor cell)

'de novo' post-translational protein folding (biological process, GO:0051084)
- ENTPD5: acts upstream of positive effect, ISS

7-methylguanosine mRNA capping (biological process, GO:0006370)
- CMTR1: involved in, ISS

ATP biosynthetic process (biological process, GO:0006754)
- TGFB1: involved in, ISS

B cell apoptotic process (biological process, GO:0001783)
- BAX: involved in, ISS

B cell chemotaxis (biological process, GO:0035754)
- GAS6: involved in, ISS

CDP-diacylglycerol biosynthetic process (biological process, GO:0016024)
- CDS1: involved in, ISS

DNA damage response (biological process, GO:0006974)
- RFWD3: involved in, ISS
- MYC (Myc proto-oncogene protein): involved in, ISS
- MASTL: involved in, ISS
- CCND1: involved in, ISS
- BRAT1: involved in, ISS

DNA geometric change (biological process, GO:0032392)
- HMGB3 (High mobility group protein B3): involved in, ISS
- HMGB2: involved in, ISS

DNA repair (biological process, GO:0006281)
- FAN1: involved in, ISS

DNA topological change (biological process, GO:0006265)
- HMGB2: involved in, ISS

ERK1 and ERK2 cascade (biological process, GO:0070371)
- CTSH: involved in, ISS
- HTR2B: involved in, ISS

G protein-coupled acetylcholine receptor signaling pathway (biological process, GO:0007213)
- CHRM1 (Muscarinic acetylcholine receptor): involved in, ISS (occurs in pinealocyte)
- GNA11: involved in, ISS (occurs in pinealocyte)

G protein-coupled receptor signaling pathway (biological process, GO:0007186)
- FSHB: involved in, ISS
- CGA: involved in, ISS
- HTR2B: involved in, ISS

G protein-coupled serotonin receptor signaling pathway (biological process, GO:0098664)
- HTR2B: involved in, ISS

G1/S transition of mitotic cell cycle (biological process, GO:0000082)
- CCND1: involved in, ISS

G2/M transition of mitotic cell cycle (biological process, GO:0000086)
- MASTL: involved in, ISS

GPI anchor remodelling (biological process, GO:0120574)
- MPPE1: involved in, ISS

Golgi organization (biological process, GO:0007030)
- ARL1: involved in, ISS

MAPK cascade (biological process, GO:0000165)
- MYC: involved in, ISS

N-terminal peptidyl-glycine methylation (biological process, GO:0018013)
- NTMT1: involved in, ISS

N-terminal peptidyl-proline dimethylation (biological process, GO:0018016)
- NTMT1: involved in, ISS

N-terminal peptidyl-serine dimethylation (biological process, GO:0035572)
- NTMT1: involved in, ISS

N-terminal peptidyl-serine trimethylation (biological process, GO:0035573)
- NTMT1: involved in, ISS

P granule organization (biological process, GO:0030719)
- TDRD5: involved in, ISS

RNA splicing (biological process, GO:0008380)
- CDK12: involved in, ISS

Rac protein signal transduction (biological process, GO:0016601)
- AIF1: involved in, ISS

SMAD protein signal transduction (biological process, GO:0060395)
- MAGI2: involved in, ISS

T cell activation involved in immune response (biological process, GO:0002286)
- F2RL1: involved in, ISS

T cell chemotaxis (biological process, GO:0010818)
- LOC100469295: involved in, ISS

T cell differentiation in thymus (biological process, GO:0033077)
- FADD: involved in, ISS

T cell homeostasis (biological process, GO:0043029)
- FADD: involved in, ISS

T cell mediated cytotoxicity (biological process, GO:0001913)
- CTSH: involved in, ISS

U6 snRNA 3'-end processing (biological process, GO:0034477)
- TUT1: involved in, ISS

UDP catabolic process (biological process, GO:0006256)
- ENTPD5: involved in, ISS

UDP-alpha-D-glucose metabolic process (biological process, GO:0006011)
- ENTPD5: acts upstream of positive effect, ISS

absorption of visible light (biological process, GO:0016038)
- RHO (Rhodopsin): involved in, ISS

actin crosslink formation (biological process, GO:0051764)
- DPYSL3: involved in, ISS

actin filament bundle assembly (biological process, GO:0051017)
- AIF1: involved in, ISS
- DPYSL3: involved in, ISS
- MYO1B: involved in, ISS

actin filament polymerization (biological process, GO:0030041)
- AIF1: involved in, ISS

actin filament-based movement (biological process, GO:0030048)
- MYO1B: involved in, ISS

activation of protein kinase B activity (biological process, GO:0032148)
- GAS6: involved in, ISS

activin receptor signaling pathway (biological process, GO:0032924)
- INHBA: involved in, ISS
- TGFBR1: involved in, ISS

adenosine metabolic process (biological process, GO:0046085)
- ACP3: involved in, ISS

adherens junction assembly (biological process, GO:0034333)
- RAMP2: involved in, ISS

alpha-ketoglutarate transport (biological process, GO:0015742)
- SLC22A6: involved in, ISS

androgen biosynthetic process (biological process, GO:0006702)
- MED1: involved in, ISS

angiogenesis (biological process, GO:0001525)
- MED1: involved in, ISS
- RAMP2: involved in, ISS

aorta morphogenesis (biological process, GO:0035909)
- TFAP2B: involved in, ISS

apoptotic cell clearance (biological process, GO:0043277)
- GAS6: involved in, ISS

apoptotic mitochondrial changes (biological process, GO:0008637)
- BAX: involved in, ISS

apoptotic process (biological process, GO:0006915)
- CASP8: involved in, ISS
- FADD: involved in, ISS
- BRAT1: involved in, ISS

apoptotic signaling pathway (biological process, GO:0097190)
- BAX: involved in, ISS

astrocyte cell migration (biological process, GO:0043615)
- LOC100469295: involved in, ISS

axon guidance (biological process, GO:0007411)
- PTPRO: involved in, ISS

axon target recognition (biological process, GO:0007412)
- FOXB1: involved in, ISS

basement membrane assembly (biological process, GO:0070831)
- RAMP2: involved in, ISS

basement membrane disassembly (biological process, GO:0034769)
- HPN: involved in, ISS

bicellular tight junction assembly (biological process, GO:0070830)
- RAMP2: involved in, ISS

bone development (biological process, GO:0060348)
- SULF1: involved in, ISS

bone mineralization (biological process, GO:0030282)
- CLEC3B: involved in, ISS

bradykinin catabolic process (biological process, GO:0010815)
- CTSH: involved in, ISS

branching involved in ureteric bud morphogenesis (biological process, GO:0001658)
- SIX1: involved in, ISS

calcineurin-mediated signaling (biological process, GO:0097720)
- PPP3CB: involved in, ISS

calcium import into the mitochondrion (biological process, GO:0036444)
- MICU1: involved in, ISS

calcium ion import (biological process, GO:0070509)
- MICU1: involved in, ISS

calcium ion transport (biological process, GO:0006816)
- LOC100469295: involved in, ISS
- RAMP2: involved in, ISS

calcium-mediated signaling (biological process, GO:0019722)
- LOC100469295: involved in, ISS
- HTR2B: involved in, ISS

cardiac epithelial to mesenchymal transition (biological process, GO:0060317)
- TGFBR1: involved in, ISS
- TGFB2: involved in, ISS

cardiac muscle cell proliferation (biological process, GO:0060038)
- TGFB2: involved in, ISS

cardiac muscle hypertrophy (biological process, GO:0003300)
- HTR2B: involved in, ISS

cardiac muscle thin filament assembly (biological process, GO:0071691)
- NEBL: involved in, ISS

cardioblast differentiation (biological process, GO:0010002)
- TGFB2: involved in, ISS

cartilage condensation (biological process, GO:0001502)
- SULF1: involved in, ISS
